Gene set: Positive Regulation of Macrophage Cytokine Production (GO:0060907)
Species: Homo sapiens
Database: Enrichr library GO Biological Process 2026
Set type: genes annotated to a Gene Ontology biological process
Resource: http://www.geneontology.org/

Genes (9):
CD74, HLA-G, LAPTM5, LILRB1, PLCG2, RTN4, SEMA7A, SIRT1, WNT5A
